Organism: Mus musculus
Source: Mouse Genome Informatics, Mammalian Phenotype annotations of single-gene genotypes

Genes whose perturbation gives this phenotype (1):
- Dlx5 (distal-less homeobox 5): Dlx5<tm1Jlr>/Dlx5<tm1Jlr> PMID:10433912

Phenotype: small lacrimal bone
reduced size of the thin plate that forms part of the medial wall of the orbit behind the frontal process of the maxilla
Identifier: MP:0030055
Synonyms: decreased lacrimal bone size; reduced lacrimal bone size
Parent terms: is a abnormal lacrimal bone morphology
